antigen processing and presentation following phagocytosis
Mus musculus, Gene Ontology annotations

Antigen processing and presentation which is initiated by uptake of antigen via phagocytosis.

Identifier: GO:0002747
Parent terms: is a antigen processing and presentation
Aspect: biological process
Evidence codes: IEA electronic annotation; ISO sequence orthology; ISS sequence or structural similarity

Genes annotated directly (1):
- Arl8b (ADP-ribosylation factor-like 8B): involved in, ISS; IEA; ISO
